Organism: Canis lupus familiaris
Source: Gene Ontology annotations
Aspect: biological process
Evidence codes: IEA electronic annotation

Genes annotated directly: involved in, IEA (6):
- DMKN (dermokine)
- HDAC3 (histone deacetylase 3)
- MAFB (MAF bZIP transcription factor B)
- STX2 (syntaxin 2)
- STX4 (syntaxin 4)
- UGCG (UDP-glucose ceramide glucosyltransferase)

GO term: cornified envelope assembly
The aggregation, arrangement and bonding together of a set of components to form a cornified envelope.
Identifier: GO:1903575
Synonyms: cornified envelope formation
Parent terms: is a plasma membrane organization; is a membrane assembly
